Organism: Homo sapiens
Source: Gene Ontology annotations
Aspect: biological process
Evidence codes: IBA biological aspect of ancestor; IDA direct assay; IEA electronic annotation; IMP mutant phenotype; ISS sequence or structural similarity; NAS non-traceable author statement

Genes annotated directly (18):
- CORO1A (coronin 1A): involved in, IDA PMID:17442961
- LGALS3 (galectin 3): involved in, IDA (occurs in mononuclear leukocyte; occurs in neutrophil; occurs in eosinophil; occurs in macrophage) PMID:10925302; IBA
- TSC2 (TSC complex subunit 2): involved in, ISS
- SEMA5A (semaphorin 5A): involved in, ISS
- SCRIB (scribble planar cell polarity protein): involved in, IMP PMID:18716323; IEA
- PTPRJ (protein tyrosine phosphatase receptor type J): involved in, IDA PMID:14709717
- GPNMB (glycoprotein nmb): involved in, NAS PMID:20711474
- FGF10 (fibroblast growth factor 10): acts upstream of or within, IDA PMID:9740653 | involved in, IDA PMID:17449030; IBA
- NRP1 (neuropilin 1): involved in, ISS (occurs in retinal ganglion cell); IEA
- DEFB104A (defensin beta 104A): involved in, IDA (results in movement of monocyte) PMID:11481241
- ANGPT1 (angiopoietin 1): involved in, IDA (results in movement of blood vessel endothelial cell) PMID:9660821
- PLXNB3 (plexin B3): involved in, IDA PMID:15218527
- FGF7 (fibroblast growth factor 7): involved in, IDA PMID:17449030
- VEGFA (vascular endothelial growth factor A): involved in, IDA (occurs in endothelial cell of umbilical vein) PMID:20497126; ISS (occurs in retinal ganglion cell); IEA
- FPR2 (formyl peptide receptor 2): involved in, ISS (part of cellular response to amyloid-beta; occurs in neutrophil; part of cellular response to amyloid-beta; occurs in microglial cell)
- CX3CL1 (C-X3-C motif chemokine ligand 1): involved in, IMP (occurs in extracellular region; results in movement of microglial cell; part of cellular response to stress; occurs in extracellular region; results in movement of monocyte) PMID:10899174
- MET (MET proto-oncogene, receptor tyrosine kinase): involved in, IDA PMID:15218527
- SCG2 (secretogranin II): involved in, IDA (occurs in eosinophil) PMID:9473216

Genes annotated directly: involved in, IEA (32):
- ALKBH1 (alkB homolog 1, histone H2A dioxygenase)
- APP (amyloid beta precursor protein)
- BMP4 (bone morphogenetic protein 4)
- CCL15 (C-C motif chemokine ligand 15)
- CCL16 (C-C motif chemokine ligand 16)
- CCL2 (C-C motif chemokine ligand 2)
- CCL3 (C-C motif chemokine ligand 3)
- CCL5 (C-C motif chemokine ligand 5)
- COLEC10 (collectin subfamily member 10)
- CXCL10 (C-X-C motif chemokine ligand 10)
- CXCL17 (C-X-C motif chemokine ligand 17)
- DEFB103A (defensin beta 103A)
- DEFB109B (defensin beta 109B)
- DEFB110 (defensin beta 110)
- DEFB114 (defensin beta 114)
- DEFB130A (defensin beta 130A)
- DEFB130B (defensin beta 130B)
- DEFB133 (defensin beta 133 (pseudogene))
- DEFB4A (defensin beta 4A)
- FGF2 (fibroblast growth factor 2)
- FGF8 (fibroblast growth factor 8)
- HGF (hepatocyte growth factor)
- HMGB1 (high mobility group box 1)
- HMGB2 (high mobility group box 2)
- MIF (macrophage migration inhibitory factor)
- NTF3 (neurotrophin 3)
- PDGFB (platelet derived growth factor subunit B)
- PGF (placental growth factor)
- S100A4 (S100 calcium binding protein A4)
- VEGFB (vascular endothelial growth factor B)
- VEGFC (vascular endothelial growth factor C)
- VEGFD (vascular endothelial growth factor D)

Complexes and other annotated entities (2):
- Vascular endothelial growth factor A complex: involved in, IEA
- Amyloid-beta protein 42 oligomeric complex: involved in, IEA

Further genes annotated to more specific terms (3):
WNT7B, WNT5A, GDNF

GO term: positive chemotaxis
The directed movement of a motile cell or organism towards a higher concentration of a chemical.
Identifier: GO:0050918
Synonyms: chemoattraction
Parent terms: is a chemotaxis
Child terms with annotated genes: chemoattraction of axon (3)
